# adrenocortical

Organism: Homo sapiens
Source: Harmonizome dataset GeneRIF Biological Term Annotations
Set type: biological term
Association: gene-biological term associations from literature-supported statements describing functions of genes
Measurement: association by literature curation

Genes (127):
AAAS ACADVL ADIPOR1 AGT AGTR1 AKR1B1 ALOX15B ALPP ANGPT2 APC ASCL4 ATM AURKA AURKB AXIN2 BIRC5 BMP2 BMP5 BMP6 BRAF CALB2 CALR CCN3 CCNE1 CHGA
CITED2 CRHR1 CRHR2 CRIPTO CTNNB1 CXCL10 CYP11A1 CYP11B1 CYP17A1 CYP21A2 DCUN1D1 DGKQ DIAPH1 DKK3 EGFR ERCC1 ESR1 ESR2 ESRRA ETS1 FGFR4 FSHB GALR1 GATA4 GATA6
GDF9 GHRL GIPR H19 HBEGF HLA-DRB1 HPSE HSD3B2 HTR4 IGF1R IGF2 IGF2R IGFBP2 INHA JAK1 JAK2 KCNJ5 KCNK2 KCNK3 KCNK9 KCNQ1OT1 KRAS LHCGR MC2R MIR139
MIR195 MIR335 MIR34A MIR483 MIR675 MLANA MME MRAP MRAP2 MTOR NES NR0B1 NR4A1 NR5A1 NRAS PCLAF PCP4 PDE11A PDE8B PGR PHB1 PRKACA PRKACB PRKACG PRKAR1A
PRKAR2B PTTG1 RAPGEF4 RASSF1 RB1 SGK1 SLC2A1 SREBF1 SSTR1 STAR STAT3 SULT2A1 TARBP2 TCF21 TERT TGFBR2 TLR2 TLR3 TLR4 TOP2A TP53 UCN3 UTS2 UTS2R VEGFA
WIF1 WNT4
